MicroRNA MIR515 family
Homo sapiens, HGNC gene groups

References: PMID:27791094, PMID:22158050.

Identifier: HGNC group 1780
Parent terms: subgroup of MicroRNAs (MIR)

Members (42):
MIR1283-1, MIR1283-2, MIR515-1, MIR515-2, MIR516A1, MIR516A2, MIR516B1, MIR516B2, MIR517A, MIR517B, MIR517C, MIR518A1, MIR518A2, MIR518B, MIR518C, MIR518D, MIR518E, MIR518F, MIR519A1, MIR519A2, MIR519B, MIR519C, MIR519D, MIR519E, MIR520A,
MIR520B, MIR520C, MIR520D, MIR520E, MIR520F, MIR520G, MIR520H, MIR521-1, MIR521-2, MIR522, MIR523, MIR524, MIR525, MIR526A1, MIR526A2, MIR526B, MIR527
